Organism: Caenorhabditis elegans
Source: WormEnrichr library Anatomic Associations WormBase 2018
Set type: genes associated with an anatomical structure

Genes (17):
- mlt-8 (uncharacterized protein)
- srp-2 (Serpin domain-containing protein)
- vha-17 (V-type proton ATPase subunit e)
- cki-1 (Cyclin-dependent kinase inhibitor 1)
- pnc-1 (nicotinamidase)
- nas-37 (Zinc metalloproteinase nas-37)
- clh-1 (CBS domain-containing protein)
- hpl-1 (Chromobox protein homolog hpl-1)
- sur-5 (Acetoacetyl-CoA synthetase)
- lin-29 (C2H2-type domain-containing protein;Zinc finger transcription factor lin-29)
- qua-1 (Protein qua-1)
- rncs-1 (ncRNA)
- mlt-10 (Molting protein mlt-10)
- nas-36 (Zinc metalloproteinase nas-36)
- btbd-10 (BTB domain-containing protein)
- efn-2 (Ephrin RBD domain-containing protein)
- smf-3 (NRAMP-like transporter smf-3)

Set: hyp2(WBbt:0004692)
